Organism: Homo sapiens
Source: Enrichr library GO Biological Process 2026
Set type: genes annotated to a Gene Ontology biological process
Resource: http://www.geneontology.org/

Genes (17):
- DSC2 (desmocollin 2)
- CAMSAP3 (calmodulin regulated spectrin associated protein family member 3)
- THBS4 (thrombospondin 4)
- DSG1 (desmoglein 1)
- PLEKHA7 (pleckstrin homology domain containing A7)
- KIFC3 (kinesin family member C3)
- ITGB5 (integrin subunit beta 5)
- PKP3 (plakophilin 3)
- DSP (desmoplakin)
- POPDC1 (popeye domain cAMP effector 1)
- SERPINB8 (serpin family B member 8)
- THBS2 (thrombospondin 2)
- CCN3 (cellular communication network factor 3)
- VCL (vinculin)
- THBS1 (thrombospondin 1)
- KIT (KIT proto-oncogene, receptor tyrosine kinase)
- JUP (junction plakoglobin)

Set: Epithelial Cell-Cell Adhesion (GO:0090136)
